Organism: Mus musculus
Source: miEAA, GO Annotations indirect mature

microRNAs (80):
- mmu-miR-883b-5p
- mmu-miR-466d-3p
- mmu-miR-377-3p
- mmu-miR-27a-3p
- mmu-miR-181a-5p
- mmu-miR-466n-3p
- mmu-miR-7b-5p
- mmu-miR-10a-5p
- mmu-miR-876-5p
- mmu-miR-466l-5p
- mmu-miR-297c-5p
- mmu-miR-1199-5p
- mmu-miR-450b-5p
- mmu-miR-541-5p
- mmu-miR-20a-5p
- mmu-miR-15a-5p
- mmu-miR-466k
- mmu-miR-466e-3p
- mmu-miR-181d-5p
- mmu-miR-425-5p
- mmu-miR-674-5p
- mmu-miR-129-5p
- mmu-miR-467f
- mmu-miR-339-5p
- mmu-miR-804
- mmu-miR-30b-5p
- mmu-miR-539-5p
- mmu-miR-340-5p
- mmu-miR-17-5p
- mmu-miR-1941-5p
- mmu-miR-200b-3p
- mmu-miR-654-3p
- mmu-miR-139-5p
- mmu-miR-186-5p
- mmu-miR-292a-5p
- mmu-miR-3065-5p
- mmu-miR-291b-5p
- mmu-miR-384-3p
- mmu-miR-466i-5p
- mmu-miR-29a-3p
- mmu-miR-706
- mmu-miR-29b-3p
- mmu-miR-672-5p
- mmu-miR-10b-5p
- mmu-miR-3102-5p
- mmu-miR-3102-3p
- mmu-miR-759
- mmu-miR-466q
- mmu-miR-1946a
- mmu-miR-136-5p
- mmu-miR-106a-5p
- mmu-miR-181b-5p
- mmu-miR-124-3p
- mmu-miR-9-5p
- mmu-miR-290a-5p
- mmu-miR-466a-3p
- mmu-miR-1195
- mmu-miR-709
- mmu-miR-3082-5p
- mmu-miR-291a-5p
- mmu-miR-181c-5p
- mmu-miR-467g
- mmu-miR-3089-5p
- mmu-miR-743a-3p
- mmu-miR-3473d
- mmu-miR-3086-5p
- mmu-miR-669m-3p
- mmu-miR-297b-3p
- mmu-miR-297a-5p
- mmu-miR-323-5p
- mmu-miR-466d-5p
- mmu-miR-24-3p
- mmu-miR-5101
- mmu-miR-16-5p
- mmu-miR-5126
- mmu-miR-669f-3p
- mmu-miR-743b-3p
- mmu-miR-135a-5p
- mmu-miR-297b-5p
- mmu-miR-29c-3p

microRNA set: ion binding (GO:0043167)
